Organism: Bos taurus
Source: Gene Ontology annotations
Aspect: molecular function
Evidence codes: IEA electronic annotation

Genes annotated directly (2):
- ELN (elastin): enables, IEA
- EMILIN1 (elastin microfibril interfacer 1): enables, IEA

GO term: extracellular matrix constituent conferring elasticity
A component of the extracellular matrix that enables the matrix to recoil after transient stretching.
Identifier: GO:0030023
Parent terms: is a extracellular matrix structural constituent; is a structural molecule activity conferring elasticity
